Organism: Homo sapiens
Source: Rat Genome Database Pathway Ontology annotations
Evidence codes: IDA direct assay

Genes annotated directly (2):
- FGF2 (fibroblast growth factor 2): IDA PMID:23478040
- FGFR1 (fibroblast growth factor receptor 1): IDA PMID:23478040

Pathway: ceric oxide nanoparticle response pathway
A pathway triggered by exposure to cerium oxide nanoparticles, also known as nanoceria. Like other nanoparticles, nanoceria has a broad range of applications. A peculiar feature is the anti-oxidant property; by catalytically reacting with superoxide and hydrogen peroxide, it mimics the activities of superoxide dismutase and catalase enzymes. In addition, beneficial effects on cell differentiation and dopamine production have been shown. However, toxic effects have also been demonstrated.
Identifier: PW:0001439
Synonyms: cerium oxide nanoparticle response pathway
Parent terms: is a nanomaterial response pathway
